Relations of Homo sapiens HAMP in curated interaction databases, through Pathway Commons

HAMP interacts with CKAP4 (BioGRID) [PMID 21988832]; GLP1R (BioGRID) [PMID 28597972]; SLC40A1 (BIND/HPRD) [PMID 15514116]; VKORC1 (BioGRID) [PMID 21103663].